uterine epithelium development
Mus musculus, Gene Ontology annotations

The progression of an epithelium of the uterus over time from its initial formation to the mature structure. An epithelium is a tissue that covers the internal or external surfaces of an anatomical structure.

Identifier: GO:0035847
Synonyms: uterus epithelial development
Parent terms: is a oviduct epithelium development; part of uterus development
Aspect: biological process
Evidence codes: IMP mutant phenotype

Genes annotated directly (3):
- Cdh1 (cadherin 1): involved in, IMP PMID:22378759
- Errfi1 (ERBB receptor feedback inhibitor 1): acts upstream of or within, IMP PMID:19439667
- Lhx1 (LIM homeobox protein 1): involved in, IMP PMID:14695376
